Phenotype: absent pancreas
Species: Mus musculus
Database: Mouse Genome Informatics, Mammalian Phenotype annotations of single-gene genotypes
Description: absence of the organ that secretes pancreatic juice into the duodenum and secretes glucagon and insulin into the bloodstream
Identifier: MP:0003655
Parent terms: is a abnormal pancreas morphology

Genes whose perturbation gives this phenotype (5):
- Tmem248 (transmembrane protein 248): Tmem248<tm1.1(KOMP)Vlcg>/Tmem248<tm1.1(KOMP)Vlcg>
- Rdh10 (retinol dehydrogenase 10 (all-trans)): Rdh10<trex>/Rdh10<trex> PMID:17473173
- Ptf1a (pancreas specific transcription factor, 1a): Ptf1a<tm1.1(cre)Cvw>/Ptf1a<tm1.1(cre)Cvw> PMID:18198335; Ptf1a<tm2Macd>/Ptf1a<tm2Macd> PMID:18198335; Ptf1a<tm1Pkwe>/Ptf1a<tm1Pkwe> PMID:9851981; 1 more
- Sox17 (SRY (sex determining region Y)-box 17): Sox17<tm1Sjm>/Sox17<tm1Sjm> PMID:19619492
- Pdx1 (pancreatic and duodenal homeobox 1): Pdx1<tm1Ted>/Pdx1<tm1Ted> PMID:7935793; Pdx1<tm1Cvw>/Pdx1<tm1Cvw> PMID:8631275; Pdx1<tm2Cvw>/Pdx1<tm2Cvw> PMID:8631275
